primary autosomal recessive microcephaly 9
Xenopus laevis, Alliance of Genome Resources disease annotations

A primary autosomal recessive microcephaly characterized by head circumference more than 3 standard deviations below the age- and sex-matched population mean and impaired intellectual development, with no other associated malformations and with no apparent etiology that has material basis in homozygous or compound heterozygous mutation in the CEP152 gene on chromosome 15q21.

Identifier: DOID:0070292
Synonyms: MCPH9
Parent terms: is a autosomal recessive primary microcephaly
Evidence codes: IEA electronic annotation

Associated genes (2):
- cep152.S (centrosomal protein 152kDa S homeolog): implicated via orthology, IEA based on CEP152 (Hsa)
- cep152.L (centrosomal protein 152kDa L homeolog): implicated via orthology, IEA based on CEP152 (Hsa)
